# microcephaly, growth deficiency, seizures, and brain malformations

Organism: Rattus norvegicus
Source: Alliance of Genome Resources disease annotations
Evidence codes: IEA electronic annotation

A syndrome that is characterized by intrauterine growth retardation, postnatal growth deficiency with severe microcephaly, and poor or absent psychomotor development, and that has material basis in homozygous mutation in the WDR4 gene on chromosome 21q22.

Associated genes (1):
- Wdr4 (WDR4 tRNA N7-guanosine methyltransferase non-catalytic subunit): implicated via orthology, IEA based on WDR4 (Hsa)

Identifier: DOID:0081051
Synonyms: MIGSB
Parent terms: is a microcephaly; is a epilepsy; is a syndrome; is a Growth Disorders; is a Nervous System Malformations
